Organism: Mus musculus
Source: MSigDB 2026.2.Mm, GO biological process

Members (179):
Aktip, Aldh7a1, Als2, Ankfy1, Ap1g1, Ap1m1, Ap1m2, Ap2m1, Ap3b1, Ap3d1, Ap3m1, Ap3m2, Ap3s1, Ap3s2, Ap4m1, Arf1, Arl8a, Arl8b, Ate1, Atg14, Atp13a2, Atp6v0d1, Atp6v0d2, Becn1, Becn2,
Bin1, C9orf72, Ccdc91, Ccz1, Cdx2, Chmp1a, Chmp1b, Chmp1b2, Chmp2a, Chmp2b, Chmp3, Chmp4b, Chmp4c, Chmp5, Chmp6, Chmp7, Clec16a, Cln3, Clu, Dctn1, Dennd3, Dtx3l, Ehd3, Epg5, Fhip1b,
Gak, Gcc2, Gga3, Gnptab, Gprasp1, Gramd1b, Grn, Hdac6, Hgs, Hgsnat, Hook1, Hook2, Hook3, Hspa1a, Hspa8, Igf2r, Igtp, Irgm1, Irgm2, Kat5, Kcmf1, Kif13a, Lamp1, Lamp2, Laptm5,
Lhcgr, Lipa, Lrp1, Lypla1, Lyset, Lyst, M6pr, Mfsd1, Mgrn1, Mon1a, Mon1b, Mon2, Mtm1, Mvb12a, Nbr1, Ncoa4, Ndfip1, Ndfip2, Ndp, Nedd4, Npc1, Npc2, Osbpl1a, Pcdhga3, Pcsk9,
Pik3c3, Pik3r4, Pink1, Plekhf1, Plekhf2, Plekhm1, Plekhm2, Prkn, Psap, Ptpn23, Rab12, Rab34, Rab7, Rab7b, Rbsn, Rhob, Rilp, Rufy4, Scarb2, Scyl2, Slc17a9, Slc30a2, Slc30a3, Slc30a4, Slc45a1,
Smurf1, Snapin, Snf8, Snx16, Snx27, Snx32, Sorl1, Sort1, Sptbn5, Sqstm1, Stam, Stbd1, Stx11, Stx7, Stx8, Tgfbrap1, Tmem106b, Tpcn2, Trak1, Trak2, Tsg101, Ubr4, Ubxn6, Vcp, Vipas39,
Vps11, Vps16, Vps18, Vps25, Vps28, Vps29, Vps33a, Vps35, Vps36, Vps37a, Vps37b, Vps37c, Vps37d, Vps39, Vps41, Vps4a, Vps4b, Vps51, Vps52, Vps53, Vps54, Vps8, Vta1, Vti1a, Vti1b,
Wdr72, Zdhhc12, Zdhhc19, Zfyve16

Gene list: GOBP_VACUOLAR_TRANSPORT
vacuolar transport
Exact source: GO:0007034
